Organism: Homo sapiens
Source: miEAA, NPInter mature

microRNAs (20):
hsa-miR-129-2-3p, hsa-miR-212-5p, hsa-miR-5590-3p, hsa-miR-542-3p, hsa-miR-526b-3p, hsa-miR-129-5p, hsa-miR-20b-3p, hsa-miR-615-3p, hsa-miR-125b-5p, hsa-miR-125a-3p, hsa-miR-519d-3p, hsa-miR-346, hsa-miR-106b-3p, hsa-miR-331-3p, hsa-miR-142-3p, hsa-miR-4319, hsa-miR-93-3p, hsa-miR-106a-3p, hsa-miR-133b, hsa-miR-1224-3p

microRNA set: NONHSAG035119
